Organism: Candidozyma auris
Source: Gene Ontology annotations
Aspect: molecular function
Evidence codes: IEA electronic annotation

Genes annotated directly: enables, IEA (5):
B9J08_002904, B9J08_005314, CJI97_000032, CJI97_002765, CJI97_005398

Further genes annotated to more specific terms (163):
B9J08_000442, CJI97_002026, CJI97_002474, CJI97_003763, B9J08_001105, CJI97_001832, CJI97_003347, CJI97_005456, CJI97_003794, CJI97_000488, CJI97_002559, B9J08_003795, B9J08_000133, CJI97_002632, B9J08_003586, B9J08_005281, CJI97_000812, CJI97_001836, CJI97_005090, CJI97_003899, CJI97_005027, CJI97_002057, B9J08_003828, CJI97_003489, CJI97_001334,
CJI97_003106, CJI97_005244, CJI97_003659, CJI97_003084, B9J08_000317, CJI97_003856, CJI97_001585, CJI97_002020, CJI97_003901, CJI97_001881, CJI97_001276, CJI97_000650, CJI97_004385, CJI97_000913, CJI97_000442, CJI97_005053, CJI97_001953, B9J08_005007, B9J08_004613, B9J08_000499, B9J08_004375, B9J08_004463, B9J08_005436, CJI97_001882, CJI97_003646,
B9J08_001463, CJI97_003167, CJI97_005559, B9J08_003573, CJI97_000721, B9J08_001675, CJI97_001910, B9J08_002368, CJI97_001128, CJI97_005123, CJI97_001844, CJI97_002977, B9J08_001871, CJI97_002157, CJI97_004638, CJI97_000188, CJI97_002290, CJI97_002536, B9J08_000907, B9J08_002099, CJI97_003801, B9J08_002474, CJI97_001015, CJI97_002615, B9J08_001704,
CJI97_002377, B9J08_004045, CJI97_003496, B9J08_005341, CJI97_000114, CJI97_003446, CJI97_000092, B9J08_005160, CJI97_003228, CJI97_000809, B9J08_004970, CJI97_004178, CJI97_002406, B9J08_002512, CJI97_003541, CJI97_001239, B9J08_001343, CJI97_001241, CJI97_000364, B9J08_002409, CJI97_002619, B9J08_003034, B9J08_001730, CJI97_004234, CJI97_004071,
B9J08_003094, CJI97_003608, B9J08_003467, B9J08_000648, CJI97_001414, CJI97_004839, CJI97_003822, CJI97_000925, CJI97_002817, CJI97_000905, CJI97_003913, CJI97_000576, CJI97_001589, CJI97_001573, B9J08_000895, CJI97_002887, CJI97_002066, CJI97_002654, CJI97_002848, CJI97_000051, CJI97_001501, CJI97_001547, B9J08_000811, CJI97_003586, CJI97_002017,
CJI97_003867, CJI97_003846, CJI97_004383, B9J08_002477, CJI97_003387, CJI97_002728, CJI97_004438, CJI97_000317, CJI97_003833, B9J08_003371, CJI97_000097, CJI97_001737, B9J08_000573, CJI97_002315, CJI97_004035, CJI97_001103, CJI97_001968, B9J08_002675, CJI97_001639, B9J08_002424, CJI97_002457, B9J08_000109, CJI97_001936, B9J08_001328, CJI97_004162,
CJI97_005170, B9J08_001305, CJI97_005016, B9J08_001236, CJI97_000190, CJI97_001457, CJI97_000705, CJI97_005200, CJI97_005365, CJI97_003725, B9J08_001260, CJI97_001092, CJI97_001183

GO term: isomerase activity
Catalysis of the geometric or structural changes within one molecule. Isomerase is the systematic name for any enzyme of EC class 5.
Identifier: GO:0016853
Parent terms: is a catalytic activity
Child terms with annotated genes: racemase and epimerase activity (2); cis-trans isomerase activity (14); intramolecular oxidoreductase activity (10); intramolecular transferase activity (23); intramolecular lyase activity (3); macromolecular conformation isomerase activity (111)
